microRNA set: C8orf76
Species: Homo sapiens
Database: miEAA, miRTarBase mature

microRNAs (5):
hsa-miR-30a-5p, hsa-miR-30c-5p, hsa-miR-30e-5p, hsa-miR-30d-5p, hsa-miR-30b-5p
